Organism: Homo sapiens
Source: Enrichr library PhenGenI Association 2021
Set type: genes mapped to variants associated with a trait
Resource: https://www.ncbi.nlm.nih.gov/gap/phegeni

Genes (19):
KLF12, RNF19A, GOSR2, HMGN1P19, TBX5, THAP12P3, SCN5A, MIR4679-1, LOC101927156, LINC00305, CH25H, C1orf185, MBL2, LRIG1, PANDAR, MIR3925, CDH7, TTC4P1, SCN10A

Set: Heart Function Tests
